Gene set: PMC2909548__F3
Species: Homo sapiens
Database: Harmonizome dataset PFOCR Pathway Figure Associations 2024
Description: Protein-protein interaction comprising the transforming growth factor B signaling pathway (Pathway Figure Optical Character Recognition, )
Study: PMC2909548
Link: https://pfocr.wikipathways.org/figures/PMC2909548__F3.html
Set type: pathway
Association: protein-pathway associations extracted from figures in published literature
Measurement: association by literature curation

Genes (26):
- FBXO3 (F-box protein 3)
- RAB34 (RAB34, member RAS oncogene family)
- TGFBR1 (transforming growth factor beta receptor 1)
- SQSTM1 (sequestosome 1)
- COL1A2 (collagen type I alpha 2 chain)
- COL3A1 (collagen type III alpha 1 chain)
- COL5A2 (collagen type V alpha 2 chain)
- PLEK (pleckstrin)
- EFNA1 (ephrin A1)
- TOB1 (transducer of ERBB2, 1)
- CHUK (component of inhibitor of nuclear factor kappa B kinase complex)
- LGALS3 (galectin 3)
- RRAS2 (RAS related 2)
- RHPN2 (rhophilin Rho GTPase binding protein 2)
- MKNK2 (MAPK interacting serine/threonine kinase 2)
- RGS3 (regulator of G protein signaling 3)
- UBB (ubiquitin B)
- JUN (Jun proto-oncogene, AP-1 transcription factor subunit)
- STK35 (serine/threonine kinase 35)
- PFN1 (profilin 1)
- CUL5 (cullin 5)
- RAC2 (Rac family small GTPase 2)
- RAB33B (RAB33B, member RAS oncogene family)
- RIPK2 (receptor interacting serine/threonine kinase 2)
- RHOBTB1 (Rho related BTB domain containing 1)
- DUSP6 (dual specificity phosphatase 6)
